GO term: vacuolar proton-transporting V-type ATPase complex
Species: Arabidopsis thaliana
Database: Gene Ontology annotations
Description: A proton-transporting two-sector ATPase complex found in the vacuolar membrane, where it acts as a proton pump to mediate acidification of the vacuolar lumen.
Identifier: GO:0016471
Synonyms: vacuolar hydrogen-translocating V-type ATPase complex
Parent terms: is a proton-transporting V-type ATPase complex; part of vacuolar membrane
Child terms with annotated genes: vacuolar proton-transporting V-type ATPase, V0 domain (6); vacuolar proton-transporting V-type ATPase, V1 domain (12)
Aspect: cellular component
Evidence codes: IBA biological aspect of ancestor; IEA electronic annotation

Genes annotated directly (3):
- VAG2 (vacuolar ATP synthase subunit G2): part of, IEA
- VATG3 (vacuolar ATP synthase G3): part of, IEA
- VMA10 (vacuolar membrane ATPase 10): part of, IEA

Genes annotated directly: part of, IBA (6):
AT1G20770 AT3G28710 AT3G28715 VHA-A1 VHA-A2 VHA-A3

Further genes annotated to more specific terms (12):
- VAB2 (ATPase, V1 complex, subunit B protein)
- AVA-P2 (ATPase, F0/V0 complex, subunit C protein)
- DET3 (vacuolar ATP synthase subunit C (VATC) / V-ATPase C subunit / vacuolar proton pump C subunit (DET3))
- VAB3 (ATPase, V1 complex, subunit B protein)
- VAB1 (ATPase, V1 complex, subunit B protein)
- AT4G26710 (ATPase, V0 complex, subunit E)
- AT5G55290 (ATPase, V0 complex, subunit E)
- TUF (vacuolar ATP synthase subunit E1)
- VHA-E3 (vacuolar H+-ATPase subunit E isoform 3)
- VHA-A (vacuolar ATP synthase subunit A)
- VHA-E2 (vacuolar H+-ATPase subunit E isoform 2)
- AT3G42050 (vacuolar ATP synthase subunit H family protein)
